GO term: keratohyalin granule
Species: Homo sapiens
Database: Gene Ontology annotations
Description: A cytoplasmic, non-membrane bound granule of, at least, keratinocyte. Associated to keratin intermediate filaments and partially crosslinked to the cell envelope.
Identifier: GO:0036457
Parent terms: is a cellular anatomical structure; part of cytoplasm
Aspect: cellular component
Evidence codes: IBA biological aspect of ancestor; IDA direct assay

Genes annotated directly (4):
- HRNR (hornerin): is active in, IBA | located in, IDA (part of stratum granulosum of epidermis) PMID:21282207
- CELA2A (chymotrypsin like elastase 2A): located in, IDA PMID:20179351
- FLG2 (filaggrin 2): is active in, IBA
- FLG (filaggrin): is active in, IBA | located in, IDA PMID:12850301; IDA PMID:1429717
